ZNF236 (zinc finger protein 236)
Homo sapiens, ChEA3 tissue library, other lower GI

Content: genes co-expressed with the factor in samples of this tissue

Co-expressed genes (300):
LCLAT1, SENP5, ICE2, NF1, FER, PSME4, USF3, CPLANE1, PIAS2, UBR3, NIPBL, ZNF451, CLOCK, SRD5A1, TASOR2, TRIP11, ZSCAN30, USP37, TTL, RLIM, ARID2, ZNF37A, S100PBP, ERCC6, ANKRD17,
AHCTF1, ASH1L, ATR, ZFX, PHIP, ZMYM4, USP34, SMG1, OTULIN, HBS1L, PHF20L1, HACE1, QSER1, PPIP5K2, MRTFB, PHC3, SBNO1, RICTOR, ABI2, DDHD1, DYNC2H1, UBR5, MBD5, SCAF8, TET2,
SMAD2, TPR, CLASP1, RC3H1, XRCC2, MGA, PCM1, POMK, BPTF, RAB3GAP2, TRIP12, RP11-203I2.2, ATM, UTP20, MALT1, CEP43, XPO4, CPSF2, ATAD2B, EVI5, BMPR1A, ZNF268, TRPM7, ZNF585B, RANBP2,
NAA25, AFF4, EPC2, ZBED6, RIF1, AQR, GMPS, KLHL11, RELCH, ZYG11B, HERC4, PBRM1, CEP97, ZBTB37, NIN, MMS22L, ZNF571, NHLRC2, PRDM5, UTP25, USP45, ZNF621, PGBD2, POU5F2, DOCK7,
GAPVD1, RO60, TNKS, NCBP1, AGO3, ATRX, ITPR2, ZNF264, MED13, PUS7L, TRIM33, ZNF207, BRWD1, TASOR, PCNX4, TTC3, ZNF333, KRIT1, TPP2, ZNF623, HECTD1, BRD10, ICE1, FANCM, ZNF81,
TPH2, INTU, PIK3C2A, WWC2, ZNF638, THADA, PTPN4, MLH3, TAS2R63P, MCM9, MCM8, MKLN1, ARHGEF12, TMED8, PRKD3, MON2, DDX18P1, ARID1B, AKAP11, ZC3H14, DCAF10, RP11-749H20.3, KCNV1, SCAI, ANAPC1,
CLN5, ALMS1, CAMSAP2, ZNF148, RNF169, KIAA0825, RALGAPA1, REST, WDR7, ZC3HAV1L, AC008072.1, ZNF780A, MRPL42, SENP6, PLEKHA8, SFT2D2, KMT2A, ZNF780B, DGKH, TRAPPC11, ALG13, TRAPPC3L, INTS6, ZNF254, MPHOSPH9,
ZNF507, ZMYM2, ATF7IP, ZNF134, TOGARAM1, AL023806.1, HEATR1, CDK13, NSD1, UNC80, DIP2B, DICER1, SHPRH, KLHL7, UBR1, NEK4, INTS7, AC000367.1, PIK3C3, RALGAPB, TAS2R64P, TAS2R30, FBXL4, TRIM37, ARIH1,
KDM6A, ATP7A, CACUL1, ZNF280D, GOLGB1, MED23, EPG5, EIF4G3, FOCAD, ZNF365, ZNF426, CEP192, ASB4, FBXO38, CFAP69, VPS8, SMCHD1, LRP6, ZZZ3, RBL1, HOOK3, RB1CC1, CDC73, RAB11FIP1P1, TECRL,
VPS13B, DELEC1, CCDC169, TAF2, TENT2, PLEKHA5, STAG1, CYP46A1, SMG1P3, NPAT, ZFP28, TMEM182, NUP155, CHD1, EIF2AK2, TPRXL, LATS1, VWA8, ERCC6L2, GADL1, RP1-37M3.8, LIN54, ZNF260, ATG2B, CHML,
WDFY3, BMPR2, ZFYVE9, UGGT2, ZNF841, SETD2, ZNF568, CCDC138, ZNF292, DYRK1A, EMSY, DLG1, PDS5B, RP11-536C10.3, BLTP1, MIB1, CCDC125, MDN1, DYNAP, SETX, APLF, MDM4, ZNF480, ANKIB1, PPP2R3A,
REPS1, PTPN13, KMT2C, USP25, LTN1, RAPGEF6, WDR3, DMXL1, ATXN1, PRORP, KIAA1549, RP11-157K17.5, TEX35, ADNP, DIS3, AKAP10, IDE, AC092881.1, ZNF670-ZNF695, PLEKHA3, ELF2, PHF3, CLCC1, RPS6KB1, PTPRG
